Organism: Homo sapiens
Source: Enrichr library lncHUB lncRNA Co-Expression
Set type: genes whose expression correlates most with the named gene across public RNA-seq samples
Resource: https://amp.pharm.mssm.edu/lnchub/

Genes (100):
ABCC11, ACSS3, AFF3, AMFR, ARL6, ATP6AP2, ATP6V0A4, ATP6V0D2, ATP6V1A, BCL2, BMP2K, BMPR1B, BSND, CA12, CACNB2, CARTPT, CCDC170, CDH7, CDHR3, CDYL2, CLCNKB, CLNK, COX6C, CPB1, CYBRD1,
CYP2A13, CYP2A6, CYP2A7, DACH1, DUSP15, DUSP4, EDIL3, EEIG2, ERP27, ESR1, FAM107B, FGF10, FGF12, FOXI1, FOXI2, FTO, GASK1B, GATA3, GLDN, GPD1L, GPRC6A, GPRIN3, GRIK1, HDC, HEPACAM2,
HSD11B2, IQSEC2, ITPR1, KCNE4, KIF13B, KLHL3, LAMB4, LIN7A, LRP2, LRRC14B, MALRD1, MAN2A1, MED13L, MGAT4A, MOB1B, MRPS30, MUC20, NDP, NKX6-1, NMBR, NSUN7, NUCB2, NUDT12, OR1L8, OXCT1,
PACRG, PAK1, PEX5L, PI15, PLA2G4F, PLCG2, PRKACB, PVALB, RAP1GDS1, RTP2, SCAMP1, SCUBE2, SESN3, SIAH3, SLC5A8, STAP1, STK32B, TBC1D1, TBC1D14, TEX14, TMEM38A, TPRG1, TSPAN5, UCP1, ZSWIM6

Gene set: LINC02115
